Organism: Homo sapiens
Source: Enrichr library Orphanet Augmented 2021
Set type: genes associated with a disease
Resource: http://www.orphadata.org/

Genes (100):
LAMA3, ITGB6, MYO5B, RAB25, MISP, LAMC2, KRT19, SPRR1B, SDR16C5, KRT15, SYT8, GPRC5A, ITGB4, EPS8L2, C1orf116, BTC, PRSS22, COL17A1, FGFBP1, OVOL2, ANXA8, S100A2, GJB4, SCEL, GPR87,
KRT17, KRT80, CDH3, CLCA2, KLF5, PPL, KRT14, PROM2, LAD1, GRB7, TNS4, ADGRF4, PADI1, KRT6B, RAET1L, ESRP1, C19orf33, EHF, IL22RA1, FOXQ1, ANO1, EVPL, OVOL1, EPN3, MAL2,
B3GNT3, AP1M2, AGR2, ARL14, SFN, S100A16, SACK1B, CBLC, KRT5, MST1R, GRHL3, GJB3, BICDL2, TRIM29, PKP1, SCNN1A, PPP1R13L, GRHL2, TSPAN1, SH3RF2, TACSTD2, LY6D, ARHGEF16, CLDN4, S100A14,
MALL, RBBP8NL, LAMB3, FXYD3, KRT6A, HR, C6orf132, ATP2C2, PSORS1C1, DSP, IL20RA, PRSS8, SERPINB5, INAVA, FERMT1, PKP3, IRF6, ITGA2, KLK5, DUOXA1, TINAGL1, GJB5, ITGA3, KRT16, ALDH3A1

Gene list: Localized junctional epidermolysis bullosa ORPHA:251393
